osteogenesis imperfecta type 14
Danio rerio, Alliance of Genome Resources disease annotations

An osteogenesis imperfecta that has material basis in mutation in the TMEM38B gene on chromosome 9q31.

Identifier: DOID:0110343
Synonyms: OI14; OI, type XIV; osteogenesis imperfecta type XIV; TMEM38B-RELATED CONDITION
Parent terms: is a monogenic disease; is a osteogenesis imperfecta
Evidence codes: IEA electronic annotation

Associated genes (1):
- tmem38b (transmembrane protein 38B): implicated via orthology, IEA based on TMEM38B (Hsa)
